# mitotic cell cycle, embryonic

Organism: Caenorhabditis elegans
Source: Gene Ontology annotations
Aspect: biological process
Evidence codes: IMP mutant phenotype

The eukaryotic cell cycle in which a cell is duplicated without changing ploidy, occurring in the embryo.

Genes annotated directly (1):
- cdk-7 (Cyclin-dependent kinase 7): involved in, IMP PMID:11960010

Identifier: GO:0045448
Parent terms: is a mitotic cell cycle; part of embryo development
